Organism: Homo sapiens
Source: GenCC gene-disease validity submissions

Genes (1):
- WDR62 (WD repeat domain 62): strong (autosomal recessive, Ambry Genetics); definitive (autosomal recessive, ClinGen) PMID:20729831 PMID:20890278; definitive (autosomal recessive, Illumina) PMID:20729831 PMID:24875059; strong (autosomal recessive, Labcorp Genetics (formerly Invitae)) PMID:575757 PMID:20729831; 3 more

Disease: microcephaly 2, primary, autosomal recessive, with or without cortical malformations
Identifier: MONDO:0011435
